GO term: isoleucine transport
Species: Pseudomonas aeruginosa PAO1
Database: Gene Ontology annotations
Description: The directed movement of isoleucine, (2R*,3R*)-2-amino-3-methylpentanoic acid, into, out of or within a cell, or between cells, by means of some agent such as a transporter or pore.
Identifier: GO:0015818
Parent terms: is a branched-chain amino acid transport; is a neutral amino acid transport
Child terms with annotated genes: isoleucine transmembrane transport (5)
Aspect: biological process
Evidence codes: IBA biological aspect of ancestor

Genes annotated directly: involved in, IBA (4):
braC, braB, PA4913, braZ

Further genes annotated to more specific terms (4):
braD, braF, PA4910, PA4912
